# phosphatidylserine acyl-chain remodeling

Organism: Homo sapiens
Source: Harmonizome dataset GO Biological Process Annotations
Set type: biological process
Association: gene-biological process associations from curated gene annotations
Measurement: association by literature curation

Remodeling the acyl chains of phosphatidylserine, through sequential deacylation and re-acylation reactions, to generate phosphatidylserine containing different types of fatty acid acyl chains. (Gene Ontology, GO_0036150)

Genes (16):
LPCAT4 PLA2G4D PLA2G4F PLA2G1B LPCAT3 PLA2G2E PLA2G2F PLA2G2A PLAAT3 MBOAT1 PLA2G10 PLA2G12A PLA2G2D PLA2G4E PLA2G5 PLA2G4A

Link: http://amigo.geneontology.org/amigo/term/GO:0036150
